Set: Severe Aplastic Anemia
Species: Homo sapiens
Database: Harmonizome dataset DisGeNET Gene-Disease Associations
Link: https://www.disgenet.org/browser/0/1/0/C1883018
Set type: disease
Association: gene-disease associations curated from genetic association studies
Measurement: genetic association by data aggregation from genome-wide association and other genetic association studies

Genes (67):
- FANCC (FA complementation group C)
- DLL4 (delta like canonical Notch ligand 4)
- CD34 (CD34 molecule)
- GDF15 (growth differentiation factor 15)
- CD247 (CD247 molecule)
- PKM (pyruvate kinase M1/2)
- IL2 (interleukin 2)
- GZMB (granzyme B)
- CXCL8 (C-X-C motif chemokine ligand 8)
- KLRC1 (killer cell lectin like receptor C1)
- PDPN (podoplanin)
- HAVCR2 (hepatitis A virus cellular receptor 2)
- NOTCH1 (notch receptor 1)
- ERCC8 (ERCC excision repair 8, CSA ubiquitin ligase complex subunit)
- TARDBP (TAR DNA binding protein)
- MICU1 (mitochondrial calcium uptake 1)
- LTA (lymphotoxin alpha)
- FANCG (FA complementation group G)
- IL3 (interleukin 3)
- THPO (thrombopoietin)
- EPO (erythropoietin)
- MASTL (microtubule associated serine/threonine kinase like)
- IL18 (interleukin 18)
- ANXA5 (annexin A5)
- HLA-DOA (major histocompatibility complex, class II, DO alpha)
- SAA1 (serum amyloid A1)
- TNF (tumor necrosis factor)
- HLA-DRB1 (major histocompatibility complex, class II, DR beta 1)
- CD33 (CD33 molecule)
- IL1B (interleukin 1 beta)
- NOX4 (NADPH oxidase 4)
- IL1A (interleukin 1 alpha)
- POT1 (protection of telomeres 1)
- CSF3R (colony stimulating factor 3 receptor)
- KIT (KIT proto-oncogene, receptor tyrosine kinase)
- SCT (secretin)
- BRIP1 (BRCA1 interacting DNA helicase 1)
- SAA2 (serum amyloid A2)
- MICA (MHC class I polypeptide-related sequence A)
- CSF3 (colony stimulating factor 3)
- TBX21 (T-box transcription factor 21)
- KLRK1 (killer cell lectin like receptor K1)
- IL6 (interleukin 6)
- ZAP70 (zeta chain of T cell receptor associated protein kinase 70)
- GSK3B (glycogen synthase kinase 3 beta)
- NCR1 (natural cytotoxicity triggering receptor 1)
- BCR (BCR activator of RhoGEF and GTPase)
- TNFRSF10B (TNF receptor superfamily member 10b)
- LAT (linker for activation of T cells)
- CD14 (CD14 molecule)
- HSPA9 (heat shock protein family A (Hsp70) member 9)
- HLA-A (major histocompatibility complex, class I, A)
- NCR2 (natural cytotoxicity triggering receptor 2)
- RBM45 (RNA binding motif protein 45)
- NCAM1 (neural cell adhesion molecule 1)
- KLRC4-KLRK1 (KLRC4-KLRK1 readthrough)
- TNFSF10 (TNF superfamily member 10)
- CSH1 (chorionic somatomammotropin hormone 1)
- FASLG (Fas ligand)
- IFNG (interferon gamma)
- FPR2 (formyl peptide receptor 2)
- STAT3 (signal transducer and activator of transcription 3)
- SIRT1 (sirtuin 1)
- MLC1 (modulator of VRAC current 1)
- CAT (catalase)
- CSH2 (chorionic somatomammotropin hormone 2)
- CSF2 (colony stimulating factor 2)
